Organism: Macaca mulatta
Source: Gene Ontology annotations
Aspect: biological process
Evidence codes: IEA electronic annotation

Genes annotated directly: involved in, IEA (6):
- MITF (melanocyte inducing transcription factor)
- BCLAF1 (BCL2 associated transcription factor 1)
- JUN (Jun proto-oncogene, AP-1 transcription factor subunit)
- RPS3 (ribosomal protein S3)
- FOSL1 (FOS like 1, AP-1 transcription factor subunit)
- SETX (senataxin)

Further genes annotated to more specific terms (40):
TP53, MED1, GTF2A1, ZNHIT1, SRF, PSMC6, TAF13, TAF12, MED13, TAF8, PAXIP1, TAF6, F7ALC4, GTF2A2, TAF4, NFKBIA, SUB1, MED30, MED24, TAF1, MED12, TAF4B, PIAS1, MED14, TAF10,
TAF11, TAF3, HNF1B, TBP, HNF1A, MED18, MED4, LOC702124, TAF7, MED16, DHX36, TAF2, NFKB1, KAT8, TAF5

GO term: positive regulation of DNA-templated transcription initiation
Any process that activates or increases the frequency, rate or extent of DNA-templated transcription initiation.
Identifier: GO:2000144
Synonyms: positive regulation of DNA-dependent transcription, initiation; positive regulation of DNA-templated transcription, initiation; positive regulation of initiation of DNA-dependent transcription; positive regulation of transcription initiation, DNA-dependent
Parent terms: is a positive regulation of DNA-templated transcription; is a regulation of DNA-templated transcription initiation
Regulates: positively regulates DNA-templated transcription initiation
Child terms with annotated genes: positive regulation of transcription initiation by RNA polymerase II (40)
